Organism: Mus musculus
Source: MSigDB 2026.2.Mm, BioCarta pathways

Members (24):
Akt1, Avp, Cabin1, Calm1, Calm3, Camk2a, Hdac5, Igf1, Igf1r, Ins2, Insr, Map2k6, Mapk14, Mapk7, Myod1, Nfatc1, Nfatc2, Pik3ca, Pik3cg, Pik3r1, Ppp3ca, Ppp3cb, Ppp3cc, Ywhah

Set: BIOCARTA_HDAC_PATHWAY
Control of skeletal myogenesis by HDAC & calcium/calmodulin-dependent kinase (CaMK). The differentiation of muscle cells is transcriptionally regulated, in part by the myocyte enhancer factor-2, MEF2. During myogenesis MEF2 binds to MyoD and other basic helix-loop-helix factors to activate transcription of genes involved in muscle cell differentiation. Transcriptional activation by MEF2 is blocked by interaction with HDAC5 and other histone deacetylases. In undifferentiated myoblasts, HDAC5 is present in the nucleus where it binds to MEF2 to block activation of muscle genes. When activated by IGF-1 signaling, CaM kinase phosphorylates HDAC proteins, causing them to be exported from the nucleus, releasing the block on MEF2 transcriptional activation and allowing differentiation to proceed. Transcription cofactors also interact with MEF2 to contribute to gene regulation and myogenesis. The transcriptional regulator NFAT, for example, acts as a cofactor for MEF2 when calcium and calcineurin signaling activate it. There are four members of the Mef2 gene family, Mef2a-2d. Mef2a is expressed in brain, heart and skeletal muscle. Mef2c is involved in myogenesis in cardiac and skeletal muscle. Mef2d is widely expressed, and may be involved in the regulation of T cell function as well as muscle. Several factors regulate Mef2 transcription factors, including Map kinases and histone deacetylase (HDAC) enzymes. Mef2 is phosphorylated by p38 map kinase, and phosphorylation of Mef2c by p38 contributes to skeletal muscle differentiation. BMK-1 (also called Erk5) is another member of the Map kinase family that regulates the activity of Mef2 family members and is unique in that it appears itself to possess a transcriptional activation domain and act as a transcriptional coactivator. Mekk3 disruption prevented normal cardiovascular development in mice and appears to signal through p38 and Mef2c in normal cardiovascular development.
